GO term: 9+0 motile cilium
Species: Mus musculus
Database: Gene Ontology annotations
Description: A motile cilium where the axoneme has a ring of nine outer microtubule doublets but no central microtubules (and is therefore called a 9+0 axoneme).
Identifier: GO:0097728
Synonyms: motile 9+0 cilium
Parent terms: is a motile cilium
Aspect: cellular component
Evidence codes: IDA direct assay

Genes annotated directly (6):
- Enkur (enkurin, TRPC channel interacting protein): located in, IDA (part of node) PMID:29257953
- Cfap53 (cilia and flagella associated protein 53): located in, IDA PMID:33347437; IDA (part of node) PMID:33347437
- Cfap45 (cilia and flagella associated protein 45): located in, IDA (part of brain) PMID:33139725
- Dnah11 (dynein, axonemal, heavy chain 11): located in, IDA (part of node) PMID:26909801; IDA PMID:26909801; IDA PMID:33347437
- Odad4 (outer dynein arm complex subunit 4): located in, IDA PMID:33347437; IDA (part of node) PMID:33347437
- Dnah5 (dynein, axonemal, heavy chain 5): located in, IDA PMID:33347437
